GO term: 5'-tyrosyl-DNA phosphodiesterase activity
Species: Arabidopsis thaliana
Database: Gene Ontology annotations
Description: Catalysis of the hydrolysis of 5'-phosphotyrosyl groups formed as covalent intermediates (in DNA backbone breakage) between DNA topoisomerase II and DNA.
Identifier: GO:0070260
Parent terms: is a tyrosyl-DNA phosphodiesterase activity
Aspect: molecular function
Evidence codes: IBA biological aspect of ancestor

Genes annotated directly (1):
- AT1G11800 (endonuclease/exonuclease/phosphatase family protein): enables, IBA
